non-syndromic X-linked intellectual disability 41
Caenorhabditis elegans, Alliance of Genome Resources disease annotations

A non-syndromic X-linked intellectual disability characterized by mild to moderate intellectual disability that has material basis in heterozygous mutation in the GDI1 gene on chromosome Xq28.

Identifier: DOID:0112058
Synonyms: INTELLECTUAL DISABILITY, X-LINKED 41; MRX41; MRX48; XLID41; X-linked intellectual developmental disorder 41; X-linked mental retardation 41
Parent terms: is a non-syndromic X-linked intellectual disability; is a X-linked dominant disease
Evidence codes: IEA electronic annotation

Associated genes (1):
- gdi-1 (Rab GDP dissociation inhibitor): implicated via orthology, IEA based on GDI1 (Hsa)
